microRNA set: L-serine metabolic process
Species: Homo sapiens
Database: miEAA, miRPathDB GO Biological process mature

microRNAs (4):
- hsa-miR-145-5p
- hsa-miR-615-3p
- hsa-miR-6805-5p
- hsa-miR-7114-5p
